# mono-olein transacylation activity

Organism: Mus musculus
Source: Gene Ontology annotations
Aspect: molecular function
Evidence codes: ISO sequence orthology; ISS sequence or structural similarity

Catalysis of the reaction: mono-olein + mono-olein = diolein + glycerol. Mono-olein, also known as mono-oleoylglycerol, is the monoglyceride formed from oleic acid, 9-octodecenoic acid; diolein is also known as dioleoylglycerol.

Genes annotated directly (2):
- Pnpla2 (patatin-like phospholipase domain containing 2): enables, ISS; ISO
- Pnpla3 (patatin-like phospholipase domain containing 3): enables, ISO

Identifier: GO:0051264
Synonyms: acyl-CoA-independent mono-olein transacylation; MOG transacylation; mono-oleoylglycerol O-acyltransferase activity; mono-oleoylglycerol transacylase activity; monoolein transacylation; monooleoylglycerol O-acyltransferase activity
Parent terms: is a acylglycerol O-acyltransferase activity
